Organism: Rattus norvegicus
Source: Rat Genome Database disease ontology annotations
Further genes annotated only to more specific terms: 11400
Evidence codes: ISO sequence orthology; ISS sequence or structural similarity

Genes annotated directly (5):
- Cd40lg (CD40 ligand): treatment, ISO PMID:12574329
- Cga (glycoprotein hormones, alpha polypeptide): ISO from CTD PMID:20146381
- Cyp19a1 (cytochrome P450, family 19, subfamily a, polypeptide 1): ISO from CTD PMID:11985600
- Patl2 (PAT1 homolog 2): ISS from MouseDO
- Trpm2 (transient receptor potential cation channel, subfamily M, member 2): ISO from CTD PMID:39952379

Disease: ovarian disease
A female reproductive system disease that is located in the ovary.
Identifier: DOID:1100
Synonyms: ovarian diseases
Parent terms: is a gonadal disease; is a Adnexal Diseases
Child terms with annotated genes: leukoencephalopathy with vanishing white matter (7); progressive leukoencephalopathy with ovarian failure (1); acromesomelic dysplasia 3 (1); ovarian dysfunction (186); anovulation (1); ovarian cyst (216); ovarian hyperstimulation syndrome (9); Ovarian Neoplasms (11307); Ovary Reperfusion Injury (6); Primary Ovarian Failure (159)
